Signature: Leukemia_Pepper07_35genes
Species: Homo sapiens
Database: GeneSigDB
Description: Supplementary Table 1A. Genes that were relatively over expressed in CD38+ CLL cells.
Tissue: Leukemia
Study organism: Human
Platform: affy_U133A
Source paper: PMID 17287849, SuppTable1a1

Genes (31):
- S100A8 (S100 calcium binding protein A8)
- PADI4 (peptidyl arginine deiminase 4)
- RPE65 (retinoid isomerohydrolase RPE65)
- LYZ (lysozyme)
- EPB41L3 (erythrocyte membrane protein band 4.1 like 3)
- H4C1 (H4 clustered histone 1)
- AOAH (acyloxyacyl hydrolase)
- DCAKD (dephospho-CoA kinase domain containing)
- IL1B (interleukin 1 beta)
- CEBPD (CCAAT enhancer binding protein delta)
- KIF26B (kinesin family member 26B)
- TYRP1 (tyrosinase related protein 1)
- VEGFA (vascular endothelial growth factor A)
- CCL3L1 (C-C motif chemokine ligand 3 like 1)
- PLS3 (plastin 3)
- KIR3DL1 (killer cell immunoglobulin like receptor, three Ig domains and long cytoplasmic tail 1)
- HTR7 (5-hydroxytryptamine receptor 7)
- OR1E2 (olfactory receptor family 1 subfamily E member 2)
- ADGRL1 (adhesion G protein-coupled receptor L1)
- LILRA1 (leukocyte immunoglobulin like receptor A1)
- PTN (pleiotrophin)
- CD38 (CD38 molecule)
- TLR3 (toll like receptor 3)
- XYLB (xylulokinase)
- CST3 (cystatin C)
- HTR1B (5-hydroxytryptamine receptor 1B)
- CSTA (cystatin A)
- IGFBP7 (insulin like growth factor binding protein 7)
- PGAP1 (post-GPI attachment to proteins inositol deacylase 1)
- GLP2R (glucagon like peptide 2 receptor)
- CXCL2 (C-X-C motif chemokine ligand 2)
